Organism: Drosophila melanogaster
Source: FlyBase phenotype annotations (phenotypic class, or the anatomical structure affected)

Genes whose perturbation gives this phenotype (2):
- DCTN1-p150 (Dynactin 1, p150 subunit): DCTN1-p150<Gl-1> PMID:10208745
- ctp (cut up): ctp<e73> PMID:10208745

Phenotype: mesothoracic femoral chordotonal organ
Chordotonal organ of the adult mesothoracic femur. There are three chordotonal organs, located in the ventral chamber near the longitudinal septum. There is one large group, on the ventrolateral side, and two smaller ones in the center of the femur.
Identifier: FBbt:00004380
Parent terms: is a femoral chordotonal organ; part of mesothoracic femur
